Organism: Homo sapiens
Source: ChEA3 tissue library, upper GI
Content: genes co-expressed with the factor in samples of this tissue

Co-expressed genes (300):
OR10A5, RPL30P5, CYCSP52, CTB-47B11.1, VPS26BP1, TAF7L, HMGB1P9, RP11-3B12.4, SP5, RPL39P28, BORCS8-MEF2B, CORIN, SFRP2, TAF13, TRIM68, LRRC73, RP11-347J14.4, ANAPC1P1, NACAP8, KIAA1755, RPL21P4, KCTD8, CYP2J2, ZIC1, RPL5P28,
KCNE5, AC008155.1, GPIHBP1, RBM46, RUNX1, AC005363.9, CCER2, RAP1B, EGFL6, ZC3H7A, POM121L1P, BCL2L2, B3GALNT1P1, OVCH2, SLC7A3, TST, RP11-307N16.6, SPRY1, RP11-111A24.2, RP11-143E21.1, CENPIP1, TGIF1P1, AC005488.11, HSPE1P13, NIFKP6,
PTPN9, RP11-927P21.12, IGF2, ZNF684, RP11-398A8.1, ABHD14A-ACY1, GNG10, PRRG1, PRRT3, PLA2G10, RP13-279N23.2, GSTT1, NPM1P25, NUDT16L2P, RNF183, NTRK3, ATF7IP2, PCDHB11, TEX13C, RPL3P10, GSTZ1, TFR2, FABP5P3, ATPAF2, AC074367.1,
AVEN, UBXN1, RP11-288H12.3, GPD1, RP11-445P17.5, RP11-558O12.1, CT55, HSBP1L1, CPNE6, CCNB3P1, MYPOP, PIGN, TWIST1, SNHG33, RPL3P6, AZIN2, MTERF4, LDLRAD3, PLEKHM1P1, PARK7, SLC17A5, ZBED3, MED17, TSLIG2, FZD7,
SH3KBP1, ZNF510, AD000091.3, WNT11, SULF1, CEACAM19, PTPN2, ATAD1, ZNF701, CCDC102A, NAGK, PARP9, PDP1, PWP1, CH507-9B2.1, C16orf95, RPLP2P1, RNF217, ZNF34, ZCCHC18, RP11-1042B17.1, GLIS1, CBARP, POTEH, AC093107.7,
CCND3P1, GALK1, MIER2, MTMR2, SULT1C4, DLG4, LYRM1, AC104634.3, GRB10, ZNF792, RPSAP31, BABAM2, SALL1, BGN, CYP3A7-CYP3A51P, MRPS18A, SLC19A1, RBFOX2, RP11-291L22.9, FAM180A, R3HDM2P2, MUSTN1, PDGFD, F2RL1, TBC1D12,
RGS3, AC159540.14, RERG, WASHC3, KCNK17, DYDC1, PSG5, GPRC5B, ANKRD65, CCDC83, KRT8P12, DOK5, RUMY1, CDH13, MARCHF5, ABHD15, ZNF571, RP11-383G6.4, ATF6B, CRIP3, PAQR8, NBPF3, MUCL1, FABP3, ZNF252P,
TBX2, SWAP70, NSUN4, RPL35AP26, SCCPDH, RP1-292B18.1, IGFL2, COL4A3, KCNMB4, RPL24P2, SLC9C1, CAPN12, AXIN2, RP11-134K1.2, LHX4, CLEC5A, KRABD5, OPRD1, QRICH2, TXK, LL22NC03-80A10.6, SLC25A53, ZNF672, FNDC11, SLC75A1,
RP11-87C12.2, ADAMTS10, MACO1, PFDN4, DENND1B, LEPROT, ACMSD, PLA2G5, ELF1, TCF7, CACYBP, NGFR, CCT6P2, GTF2IP11, RPS12P21, NTNG2, SYTL1, MSMB, MAML2, GGNBP1, TYW1B, RPS2P45, RBL2, RP11-29O13.1, FAM227A,
RP11-730A19.5, AC092570.3, PCNP, RP5-966M1.6, COL21A1, PIGHP1, ARL11, DPT, DOK1, COPS8, MAML1, ARHGAP45, ERI3, HAPLN1, OR7E12P, COMMD5, ZNF808, NRXN3, RP11-576C12.1, ABCD2, RPL23AP48, RXRG, HSD17B8, LTV1, CTSW,
CCDC144CP, RPS5P2, DLG2, SLC2A6, AC006014.8, ARHGAP6, RP11-177B4.1, FOXL1, COL4A5, ZC3HAV1L, PSMB10, KAT2A, SLC17A9, DBIL5P2, DAXX, PIBF1, LRRTM4, NPIPB15, AC018892.9, APOC1, ZNF780B, CHIAP2, CCDC107, IFTAP, CCL2,
LOXL4, DARS1, SH2D6, SAAL1, CLDND2, C2CD4A, ASAP3, FOXD1, TBC1D32, SPATA2L, TSPYL1, PTDSS2, SCAF8, MAPK15, OSGEPL1, PPP3CC, HS3ST5, IRF7, DYRK1B, PTH1R, WNT16, SF3B6, ITGAD, RNF114, DPP8

Transcription factor: ZNF878 (zinc finger protein 878)
